APITOLISIB
Homo sapiens, Probes & Drugs

Targets (24):
- PRKDC (protein kinase, DNA-activated, catalytic subunit): biochemical pActivity 5.01
- PIK3C2B (phosphatidylinositol-4-phosphate 3-kinase catalytic subunit type 2 beta): biochemical pActivity 6.17
- PIK3CA (phosphatidylinositol-4,5-bisphosphate 3-kinase catalytic subunit alpha): inhibitor; biochemical pActivity 8.32
- JAK1 (Janus kinase 1): biochemical pActivity 7.58
- FER (FER tyrosine kinase): biochemical pActivity 5.83
- EGFR (epidermal growth factor receptor): biochemical pActivity 5.31
- FGR (FGR proto-oncogene, Src family tyrosine kinase): inhibitor; biochemical pActivity 6.16
- SLK (STE20 like kinase): biochemical pActivity 4.99
- PIK3C3 (phosphatidylinositol 3-kinase catalytic subunit type 3): biochemical pActivity 6.15
- ULK3 (unc-51 like kinase 3): biochemical pActivity 6.14
- PRKCA (protein kinase C alpha): biochemical pActivity 5.67
- MAP2K5 (mitogen-activated protein kinase kinase 5): biochemical pActivity 5.45
- PAK4 (p21 (RAC1) activated kinase 4): biochemical pActivity 6.04
- TEC (tec protein tyrosine kinase): biochemical pActivity 6.24
- PIK3CD (phosphatidylinositol-4,5-bisphosphate 3-kinase catalytic subunit delta): inhibitor; biochemical pActivity 8.17
- MTOR (mechanistic target of rapamycin kinase): inhibitor, modulator; biochemical pActivity 7.77; cellular pActivity 7.77; drug target
- ABL1 (ABL proto-oncogene 1, non-receptor tyrosine kinase): biochemical pActivity 6.09
- PIK3CB (phosphatidylinositol-4,5-bisphosphate 3-kinase catalytic subunit beta): inhibitor; biochemical pActivity 7.57
- STK10 (serine/threonine kinase 10): biochemical pActivity 5.64
- MAP3K9 (mitogen-activated protein kinase kinase kinase 9): inhibitor; biochemical pActivity 6.63
- PIK3C2A (phosphatidylinositol-4-phosphate 3-kinase catalytic subunit type 2 alpha): biochemical pActivity 5.89
- SYK (spleen associated tyrosine kinase): inhibitor; biochemical pActivity 6.87
- BTK (Bruton tyrosine kinase): biochemical pActivity 5.81
- PIK3CG (phosphatidylinositol-4,5-bisphosphate 3-kinase catalytic subunit gamma): inhibitor, modulator; biochemical pActivity 7.85; cellular pActivity 7.44
